Set: PMC5527897 F2
Species: Homo sapiens
Database: Enrichr library PFOCR Pathways 2023
Study: PMC5527897
Set type: genes read from a pathway figure of a published paper
Resource: https://pfocr.wikipathways.org/

Genes (14):
- ALG1 (ALG1 chitobiosyldiphosphodolichol beta-mannosyltransferase)
- ALG10 (ALG10 alpha-1,2-glucosyltransferase)
- ALG10B (ALG10 alpha-1,2-glucosyltransferase B)
- ALG11 (ALG11 alpha-1,2-mannosyltransferase)
- ALG12 (ALG12 alpha-1,6-mannosyltransferase)
- ALG13 (ALG13 UDP-N-acetylglucosaminyltransferase subunit)
- ALG2 (ALG2 alpha-1,3/1,6-mannosyltransferase)
- ALG3 (ALG3 alpha-1,3- mannosyltransferase)
- ALG6 (ALG6 alpha-1,3-glucosyltransferase)
- ALG8 (ALG8 alpha-1,3-glucosyltransferase)
- ALG9 (ALG9 alpha-1,2-mannosyltransferase)
- MGAT2 (alpha-1,6-mannosyl-glycoprotein 2-beta-N-acetylglucosaminyltransferase)
- MGAT3 (beta-1,4-mannosyl-glycoprotein 4-beta-N-acetylglucosaminyltransferase)
- SLC35A3 (solute carrier family 35 member A3)
